Cell type: Primordial germ cell, Testis, Testicular Germ Cell Tumor
Species: Homo sapiens
Database: CellMarker 2.0
Cell Ontology: CL:0000670
Papers: MAGE-A4, a germ cell specific marker, is expressed differentially in testicular tumors. Cancer 2001 (PMID 11753951)
Tissue: Testis
Condition: Testicular Germ Cell Tumor

Marker genes (1):
- MAGE-A4: experiment (PMID 11753951)
